Organism: Homo sapiens
Source: TFLink, small- and large-scale evidence (part 3 of 5)

Targets, continued:
IQANK1, IQCB1, IQCC, IQCE, IQCF1, IQCF2, IQCF5, IQCF6, IQCH, IQCJ, IQCK, IQCM, IQCN, IQGAP1, IQGAP2, IQGAP3, IQSEC1, IQSEC2, IQSEC3, IQUB, IRAG1, IRAG2, IRAK1, IRAK1BP1, IRAK2,
IRAK3, IRAK4, IREB2, IRF1, IRF2, IRF2BP1, IRF2BP2, IRF2BPL, IRF3, IRF4, IRF5, IRF6, IRF7, IRF8, IRF9, IRGC, IRGM, IRGQ, IRS1, IRS2, IRS4, IRX1, IRX3, IRX4, IRX5,
IRX6, ISCA1, ISCA2, ISCU, ISG15, ISG20, ISG20L2, ISL1, ISL2, ISLR, ISLR2, ISM1, ISM2, ISOC1, ISOC2, IST1, ISX, ISY1, ISYNA1, ITCH, ITFG1, ITFG2, ITGA1, ITGA10, ITGA11,
ITGA2, ITGA2B, ITGA3, ITGA4, ITGA5, ITGA6, ITGA7, ITGA8, ITGA9, ITGAD, ITGAE, ITGAL, ITGAM, ITGAV, ITGAX, ITGB1, ITGB1BP1, ITGB1BP2, ITGB2, ITGB3, ITGB3BP, ITGB4, ITGB5, ITGB6, ITGB7,
ITGB8, ITGBL1, ITIH1, ITIH3, ITIH4, ITIH5, ITK, ITLN1, ITLN2, ITM2A, ITM2B, ITM2C, ITPA, ITPK1, ITPKA, ITPKB, ITPKC, ITPR1, ITPR2, ITPR3, ITPRID1, ITPRID2, ITPRIP, ITPRIPL1, ITPRIPL2,
ITSN1, ITSN2, IVD, IVL, IVNS1ABP, IWS1, IYD, IZUMO1, IZUMO1R, IZUMO2, IZUMO3, IZUMO4, JADE1, JADE2, JADE3, JAG1, JAG2, JAGN1, JAK1, JAK2, JAK3, JAKMIP1, JAKMIP2, JAKMIP3, JAM3,
JAML, JARID2, JAZF1, JCAD, JCHAIN, JDP2, JHY, JKAMP, JMJD1C, JMJD4, JMJD6, JMJD7, JMJD8, JMY, JOSD1, JOSD2, JPH1, JPH2, JPH3, JPH4, JPT1, JPT2, JRK, JRKL, JSRP1,
JTB, JUN, JUNB, JUND, JUP, KAAG1, KALRN, KANK1, KANK2, KANK3, KANK4, KANSL1, KANSL1L, KANSL2, KANSL3, KANTR, KARS1, KASH5, KAT14, KAT2A, KAT2B, KAT5, KAT6A, KAT6B, KAT7,
KAT8, KATNA1, KATNAL1, KATNAL2, KATNB1, KATNBL1, KATNIP, KAZALD1, KAZN, KBTBD11, KBTBD12, KBTBD13, KBTBD2, KBTBD3, KBTBD4, KBTBD6, KBTBD7, KBTBD8, KCMF1, KCNA10, KCNA2, KCNA3, KCNA5, KCNA6, KCNA7,
KCNAB1, KCNAB2, KCNAB3, KCNB1, KCNB2, KCNC1, KCNC2, KCNC3, KCNC4, KCND1, KCND2, KCNE1, KCNE2, KCNE3, KCNE4, KCNE5, KCNF1, KCNG1, KCNG2, KCNG3, KCNG4, KCNH1, KCNH2, KCNH3, KCNH4,
KCNH5, KCNH6, KCNH7, KCNH8, KCNIP1, KCNIP2, KCNIP3, KCNIP4, KCNJ1, KCNJ10, KCNJ11, KCNJ12, KCNJ13, KCNJ14, KCNJ15, KCNJ16, KCNJ2, KCNJ3, KCNJ4, KCNJ5, KCNJ5-AS1, KCNJ6, KCNJ8, KCNJ9, KCNK1,
KCNK10, KCNK12, KCNK13, KCNK15, KCNK16, KCNK17, KCNK2, KCNK3, KCNK4, KCNK5, KCNK6, KCNK7, KCNK9, KCNMA1, KCNMB2, KCNMB3, KCNMB4, KCNN1, KCNN2, KCNN3, KCNN4, KCNQ1, KCNQ2, KCNQ3, KCNQ4,
KCNQ5, KCNRG, KCNS1, KCNS2, KCNS3, KCNT1, KCNT2, KCNU1, KCNV1, KCNV2, KCP, KCTD1, KCTD10, KCTD11, KCTD12, KCTD13, KCTD14, KCTD15, KCTD16, KCTD17, KCTD18, KCTD19, KCTD2, KCTD20, KCTD21,
KCTD3, KCTD4, KCTD5, KCTD6, KCTD7, KCTD8, KCTD9, KDELR1, KDELR2, KDELR3, KDF1, KDM1A, KDM1B, KDM2A, KDM2B, KDM3A, KDM3B, KDM4A, KDM4B, KDM4C, KDM4D, KDM4E, KDM5A, KDM5B, KDM5C,
KDM5D, KDM6A, KDM6B, KDM7A, KDM8, KDR, KDSR, KEAP1, KEL, KGD4, KHDC1, KHDC1L, KHDC4, KHDRBS1, KHDRBS2, KHDRBS3, KHK, KHNYN, KHSRP, KIAA0040, KIAA0232, KIAA0319, KIAA0319L, KIAA0408, KIAA0513,
KIAA0586, KIAA0753, KIAA0825, KIAA0930, KIAA1143, KIAA1191, KIAA1217, KIAA1328, KIAA1549, KIAA1549L, KIAA1586, KIAA1614, KIAA1671, KIAA1755, KIAA1958, KIAA2012, KIAA2013, KICS2, KIDINS220, KIF11, KIF12, KIF13A, KIF13B, KIF14, KIF15,
KIF16B, KIF17, KIF18A, KIF18B, KIF19, KIF1A, KIF1B, KIF1C, KIF20A, KIF20B, KIF21A, KIF21B, KIF22, KIF23, KIF25, KIF26A, KIF26B, KIF27, KIF2A, KIF2B, KIF2C, KIF3A, KIF3B, KIF3C, KIF4A,
KIF4B, KIF5A, KIF5B, KIF5C, KIF6, KIF7, KIF9, KIFAP3, KIFBP, KIFC1, KIFC2, KIFC3, KIN, KIR3DL2, KIR3DX1, KIRREL1, KIRREL2, KIRREL3, KISS1, KISS1R, KIT, KITLG, KIZ, KL, KLB,
KLC1, KLC2, KLC3, KLC4, KLF1, KLF10, KLF11, KLF12, KLF13, KLF14, KLF15, KLF16, KLF17, KLF2, KLF3, KLF4, KLF5, KLF6, KLF7, KLF8, KLF9, KLHDC1, KLHDC10, KLHDC2, KLHDC3,
KLHDC4, KLHDC7A, KLHDC7B, KLHDC8A, KLHDC8B, KLHDC9, KLHL1, KLHL10, KLHL11, KLHL12, KLHL13, KLHL14, KLHL15, KLHL17, KLHL18, KLHL2, KLHL20, KLHL21, KLHL22, KLHL23, KLHL24, KLHL25, KLHL26, KLHL27, KLHL28,
KLHL29, KLHL3, KLHL31, KLHL32, KLHL34, KLHL35, KLHL36, KLHL38, KLHL4, KLHL40, KLHL41, KLHL42, KLHL5, KLHL6, KLHL7, KLHL8, KLHL9, KLK1, KLK10, KLK11, KLK13, KLK15, KLK2, KLK4, KLK6,
KLK7, KLK8, KLLN, KLRC1, KLRC2, KLRC4, KLRC4-KLRK1, KLRD1, KLRF2, KLRG1, KLRG2, KLRK1, KMO, KMT2A, KMT2B, KMT2C, KMT2D, KMT2E, KMT5A, KMT5B, KMT5C, KNCN, KNDC1, KNG1, KNL1,
KNOP1, KNSTRN, KNTC1, KPNA1, KPNA2, KPNA3, KPNA4, KPNA5, KPNA6, KPNA7, KPNB1, KPRP, KPTN, KRABD1, KRABD2, KRABD3, KRABD4, KRABD5, KRAS, KRCC1, KREMEN1, KREMEN2, KRI1, KRIT1, KRR1,
KRT1, KRT10, KRT10-AS1, KRT13, KRT15, KRT18, KRT19, KRT2, KRT20, KRT23, KRT24, KRT27, KRT3, KRT31, KRT32, KRT33B, KRT34, KRT35, KRT36, KRT4, KRT40, KRT5, KRT6A, KRT6C, KRT7,
KRT71, KRT72, KRT73, KRT75, KRT77, KRT79, KRT8, KRT80, KRT81, KRT83, KRT86, KRT9, KRTAP1-1, KRTAP1-4, KRTAP1-5, KRTAP10-1, KRTAP10-5, KRTAP10-6, KRTAP10-7, KRTAP10-9, KRTAP12-1, KRTAP12-3, KRTAP13-2, KRTAP13-3, KRTAP17-1,
KRTAP19-3, KRTAP19-5, KRTAP19-7, KRTAP19-8, KRTAP2-3, KRTAP2-4, KRTAP20-2, KRTAP20-4, KRTAP21-2, KRTAP23-1, KRTAP26-1, KRTAP27-1, KRTAP3-1, KRTAP3-2, KRTAP3-3, KRTAP4-2, KRTAP4-4, KRTAP4-8, KRTAP4-9, KRTAP5-2, KRTAP5-5, KRTAP5-6, KRTAP5-7, KRTAP5-8, KRTAP7-1,
KRTAP9-6, KRTAP9-9, KRTCAP2, KRTCAP3, KRTDAP, KSR1, KSR2, KTI12, KTN1, KXD1, KY, KYAT1, KYAT3, KYNU, L1CAM, L2HGDH, L3HYPDH, L3MBTL1, L3MBTL2, L3MBTL3, L3MBTL4, LACC1, LACRT, LACTB, LACTB2,
LACTBL1, LAD1, LAGE3, LAIR1, LAIR2, LAMA1, LAMA2, LAMA3, LAMA4, LAMA5, LAMB1, LAMB2, LAMB3, LAMB4, LAMC1, LAMC2, LAMC3, LAMP1, LAMP2, LAMP3, LAMTOR1, LAMTOR2, LAMTOR3, LAMTOR4, LAMTOR5,
LANCL1, LANCL2, LAP3, LAPTM4A, LAPTM4B, LAPTM5, LARGE1, LARGE2, LARP1, LARP1B, LARP4, LARP4B, LARP7, LARS1, LARS2, LAS1L, LASP1, LAT, LAT2, LATS1, LATS2, LAX1, LAYN, LBH, LBHD1,
LBP, LBR, LBX1, LBX2, LCA5, LCA5L, LCAT, LCE1C, LCE1F, LCE3A, LCE3C, LCE3D, LCE6A, LCK, LCLAT1, LCMT1, LCMT2, LCN1, LCN15, LCN6, LCN8, LCNL1, LCOR, LCORL, LCP1,
LCP2, LCT, LCTL, LDAF1, LDAH, LDB1, LDB2, LDB3, LDHA, LDHAL6A, LDHAL6B, LDHB, LDHC, LDHD, LDLR, LDLRAD1, LDLRAD2, LDLRAD3, LDLRAD4, LDLRAP1, LDOC1, LEAP2, LEF1, LEFTY1, LEFTY2,
LEKR1, LEMD1, LEMD2, LEMD3, LENEP, LENG1, LENG8, LEO1, LEP, LEPR, LEPROT, LEPROTL1, LETM1, LETM2, LETMD1, LFNG, LGALS1, LGALS12, LGALS2, LGALS3, LGALS3BP, LGALS4, LGALS7, LGALS8, LGALS9,
LGALS9C, LGALSL, LGI1, LGI2, LGI3, LGI4, LGMN, LGR4, LGR5, LGR6, LGSN, LHB, LHCGR, LHFPL1, LHFPL2, LHFPL3, LHFPL4, LHFPL5, LHFPL6, LHFPL7, LHPP, LHX1, LHX2, LHX3, LHX4,
LHX5, LHX6, LHX8, LHX9, LIAS, LIAT1, LIF, LIFR, LIG1, LIG3, LIG4, LILRA1, LILRA2, LILRA4, LILRA5, LILRB2, LILRB3, LIMA1, LIMCH1, LIMD1, LIMD2, LIME1, LIMK1, LIMK2, LIMS1,
LIMS2, LIN28A, LIN28B, LIN37, LIN52, LIN54, LIN7A, LIN7B, LIN7C, LIN9, LINC02218, LINC02693, LINC02694, LINC02881, LINC02897, LINC02898, LINC02907, LINC02914, LINC03040, LINC03041, LINC03042, LINC03043, LINGO1, LINGO3, LINGO4,
LINS1, LIPA, LIPC, LIPE, LIPF, LIPG, LIPH, LIPK, LIPM, LIPN, LIPT1, LIPT2, LITAF, LIX1, LIX1L, LKAAEAR1, LLGL1, LLGL2, LLPH, LMAN1, LMAN1L, LMAN2, LMAN2L, LMBR1, LMBR1L,
LMBRD1, LMBRD2, LMCD1, LMF1, LMF2, LMLN, LMNA, LMNB1, LMNB2, LMNTD1, LMNTD2, LMO1, LMO2, LMO3, LMO4, LMO7, LMO7DN, LMOD1, LMOD3, LMTK1, LMTK2, LMTK3, LMX1A, LMX1B, LNP1,
LNPEP, LNPK, LNX1, LNX2, LOC100505841, LOC102723971, LOC102724159, LOC102724560, LOC102724594, LOC102724652, LOC112694756, LOC114841037, LOC400499, LOC402624, LOC441493, LOC645967, LOC730098, LONP1, LONP2, LONRF1, LONRF2, LONRF3, LOX, LOXHD1, LOXL1,
LOXL2, LOXL3, LOXL4, LPA, LPAR1, LPAR2, LPAR4, LPAR5, LPAR6, LPCAT1, LPCAT2, LPCAT3, LPCAT4, LPGAT1, LPIN1, LPIN2, LPIN3, LPO, LPP, LPXN, LRAT, LRATD1, LRATD2, LRBA, LRCH1,
LRCH2, LRCH3, LRCH4, LRCOL1, LRFN1, LRFN2, LRFN3, LRFN4, LRFN5, LRG1, LRGUK, LRIF1, LRIG1, LRIG2, LRIG3, LRIT3, LRMDA, LRP1, LRP10, LRP11, LRP12, LRP1B, LRP2, LRP2BP, LRP3,
LRP4, LRP5, LRP5L, LRP6, LRP8, LRPAP1, LRPPRC, LRR1, LRRC1, LRRC10, LRRC14, LRRC14B, LRRC15, LRRC17, LRRC18, LRRC19, LRRC2, LRRC20, LRRC23, LRRC24, LRRC25, LRRC26, LRRC27, LRRC28, LRRC30,
LRRC31, LRRC32, LRRC34, LRRC36, LRRC37A, LRRC37A3, LRRC37B, LRRC38, LRRC39, LRRC3C, LRRC4, LRRC40, LRRC41, LRRC42, LRRC43, LRRC45, LRRC46, LRRC47, LRRC49, LRRC4C, LRRC52, LRRC55, LRRC56, LRRC57, LRRC58,
LRRC59, LRRC61, LRRC63, LRRC66, LRRC69, LRRC7, LRRC70, LRRC71, LRRC72, LRRC73, LRRC74B, LRRC75A, LRRC75B, LRRC8A, LRRC8B, LRRC8C, LRRC8D, LRRC8E, LRRC9, LRRCC1, LRRD1, LRRFIP1, LRRFIP2, LRRIQ1, LRRIQ3,
LRRIQ4, LRRK1, LRRK2, LRRN1, LRRN2, LRRN3, LRRN4, LRRTM1, LRRTM2, LRRTM3, LRRTM4, LRSAM1, LRTM1, LRTM2, LRTM3, LRTOMT, LRWD1, LSAMP, LSG1, LSM1, LSM10, LSM11, LSM12, LSM14A, LSM14B,
LSM2, LSM3, LSM4, LSM5, LSM6, LSM7, LSM8, LSMEM1, LSP1, LSR, LSS, LST1, LTA, LTA4H, LTAP1, LTB, LTB4R, LTB4R2, LTBP1, LTBP2, LTBP3, LTBP4, LTBR, LTC4S, LTF,
LTK, LTN1, LTO1, LTV1, LUC7L, LUC7L2, LUC7L3, LUM, LURAP1, LURAP1L, LUZP1, LUZP2, LUZP4, LVRN, LXN, LY6E, LY6G5B, LY6G5C, LY6G6F, LY6H, LY6K, LY75, LY86, LY96, LYAR,
LYG2, LYL1, LYN, LYNX1, LYNX1-SLURP2, LYPD1, LYPD3, LYPD4, LYPD5, LYPD6, LYPD6B, LYPD8, LYPLA1, LYPLA2, LYPLAL1, LYRM1, LYRM2, LYRM4, LYRM7, LYRM9, LYSET, LYSMD1, LYSMD2, LYSMD3, LYSMD4,
LYST, LYVE1, LYZ, LYZL1, LYZL2, LYZL4, LYZL6, LZIC, LZTFL1, LZTR1, LZTS1, LZTS2, LZTS3, M1AP, M6PR, MAB21L2, MAB21L3, MAB21L4, MACC1, MACF1, MACIR, MACO1, MACROD1, MACROD2, MACROH2A1,
MACROH2A2, MAD1L1, MAD2L1, MAD2L1BP, MAD2L2, MADCAM1, MADD, MAEA, MAEL, MAF, MAF1, MAFA, MAFB, MAFF, MAFG, MAFK, MAG, MAGEA10, MAGEA12, MAGEA4, MAGEA8, MAGEB1, MAGEB10, MAGEB18, MAGEB2,
MAGEB5, MAGEC1, MAGED2, MAGEE1, MAGEE2, MAGEF1, MAGI1, MAGI2, MAGI3, MAGIX, MAGOH, MAGOHB, MAGT1, MAIP1, MAJIN, MAK, MAK16, MAL2, MALL, MALRD1, MALSU1, MALT1, MAMDC2, MAMDC4, MAML1,
MAML2, MAML3, MAMLD1, MAMSTR, MAN1A1, MAN1A2, MAN1B1, MAN1C1, MAN2A1, MAN2A2, MAN2B1, MAN2B2, MAN2C1, MANBA, MANBAL, MANEA, MANEAL, MANF, MANSC1, MANSC4, MAOA, MAOB, MAP10, MAP1A, MAP1B,
MAP1LC3A, MAP1LC3B, MAP1LC3B2, MAP1LC3C, MAP1S, MAP2, MAP2K1, MAP2K2, MAP2K3, MAP2K4, MAP2K5, MAP2K6, MAP2K7, MAP3K1, MAP3K10, MAP3K11, MAP3K12, MAP3K13, MAP3K14, MAP3K15, MAP3K19, MAP3K2, MAP3K20, MAP3K21, MAP3K3,
MAP3K4, MAP3K5, MAP3K6, MAP3K7, MAP3K7CL, MAP3K8, MAP3K9, MAP4, MAP4K1, MAP4K2, MAP4K3, MAP4K4, MAP4K5, MAP6, MAP6D1, MAP7, MAP7D1, MAP7D2, MAP7D3, MAP9, MAPDA, MAPK1, MAPK10, MAPK11, MAPK12,
MAPK13, MAPK14, MAPK15, MAPK1IP1L, MAPK3, MAPK4, MAPK6, MAPK7, MAPK8, MAPK8IP1, MAPK8IP2, MAPK8IP3, MAPK9, MAPKAP1, MAPKAPK2, MAPKAPK3, MAPKAPK5, MAPKBP1, MAPRE1, MAPRE2, MAPRE3, MAPT, MARCHF1, MARCHF10, MARCHF11,
MARCHF2, MARCHF3, MARCHF4, MARCHF5, MARCHF6, MARCHF7, MARCHF8, MARCHF9, MARCKS, MARCKSL1, MARCOL, MARF1, MARK1, MARK2, MARK3, MARK4, MARS1, MARS2, MARVELD1, MARVELD2, MARVELD3, MAS1, MAS1L, MASP1, MASP2,
MAST1, MAST2, MAST3, MAST4, MASTL, MAT1A, MAT2A, MAT2B, MATCAP1, MATCAP2, MATK, MATN1, MATN2, MATN3, MATN4, MATR3, MAU2, MAVS, MAX, MAZ, MB, MB21D2, MBD1, MBD2, MBD3,
MBD3L1, MBD4, MBD5, MBD6, MBIP, MBL2, MBLAC1, MBLAC2, MBNL1, MBNL2, MBNL3, MBOAT1, MBOAT2, MBOAT4, MBOAT7, MBP, MBTD1, MBTPS1, MBTPS2, MC1R, MC2R, MC3R, MC4R, MC5R, MCAM,
MCAT, MCC, MCCC1, MCCC2, MCCD1, MCEE, MCEMP1, MCF2L, MCF2L2, MCFD2, MCHR1, MCHR2, MCIDAS, MCL1, MCM10, MCM2, MCM3, MCM3AP, MCM4, MCM5, MCM6, MCM7, MCM8, MCM9, MCMBP,
MCMDC2, MCOLN1, MCOLN2, MCOLN3, MCPH1, MCRIP1, MCRIP2, MCRS1, MCTP1, MCTP2, MCTS1, MCU, MCUB, MCUR1, MDC1, MDFI, MDFIC, MDGA1, MDGA2, MDH1, MDH1B, MDH2, MDK, MDM2, MDM4,
MDN1, MDP1, MDS2, ME1, ME2, ME3, MEA1, MEAF6, MEAK7, MECOM, MECP2, MECR, MED1, MED10, MED11, MED12, MED12L, MED13, MED13L, MED14, MED15, MED16, MED17, MED18, MED19,
MED20, MED21, MED22, MED23, MED24, MED25, MED26, MED27, MED28, MED29, MED30, MED31, MED4, MED6, MED7, MED8, MED9, MEDAG, MEF2A, MEF2B, MEF2C, MEF2D, MEFV, MEGF10, MEGF11,
MEGF6, MEGF8, MEGF9, MEI1, MEI4, MEIG1, MEIKIN, MEIOB, MEIOC, MEIOSIN, MEIS1, MEIS2, MEIS3, MELK, MELTF, MEMO1, MEN1, MEOX1, MEOX2, MEP1A, MEPCE, MEPE, MERTK, MESD, MESP1,
MESP2, MEST, MET, METAP1, METAP1D, METAP2, METRN, METRNL, METTL1, METTL13, METTL14, METTL15, METTL16, METTL17, METTL18, METTL21A, METTL21C, METTL22, METTL23, METTL24, METTL25, METTL25B, METTL26, METTL27, METTL2A,
METTL2B, METTL3, METTL4, METTL5, METTL6, METTL8, METTL9, MEX3A, MEX3B, MEX3C, MEX3D, MFAP1, MFAP2, MFAP3, MFAP3L, MFAP4, MFAP5, MFF, MFGE8, MFHAS1, MFN1, MFN2, MFNG, MFRP, MFSD1,
MFSD11, MFSD12, MFSD2A, MFSD2B, MFSD6, MFSD6L, MFSD8, MGA, MGAM, MGAM2, MGARP, MGAT1, MGAT2, MGAT3, MGAT4A, MGAT4B, MGAT4C, MGAT5, MGAT5B, MGC12965, MGLL, MGME1, MGMT, MGP, MGRN1,
MGST1, MGST2, MGST3, MIA, MIA2, MIA3, MIB1, MIB2, MICA, MICAL1, MICAL2, MICAL3, MICALL1, MICALL2, MICB, MICOS10, MICOS10-NBL1, MICOS13, MICU1, MICU2, MICU3, MID1, MID1IP1, MID2, MIDEAS,
MIDN, MIEF1, MIEF2, MIEN1, MIER1, MIER2, MIER3, MIF, MIF4GD, MIGA1, MIGA2, MIIP, MILR1, MIMS1, MIMS2, MINAR1, MINAR2, MINDY1, MINDY2, MINDY3, MINDY4, MINDY4B, MINK1, MINPP1, MIOS,
MIP, MIPEP, MIPOL1, MIR1915HG, MIR9-1HG, MIS12, MIS18A, MIS18BP1, MISFA, MISO1, MISP3, MITD1, MITF, MIX23, MIXL1, MKI67, MKKS, MKLN1, MKNK1, MKNK2, MKRN1, MKRN2, MKRN2OS, MKRN3, MKS1,
MKX, MLANA, MLC1, MLEC, MLF1, MLF2, MLH1, MLH3, MLIP, MLKL, MLLT1, MLLT10, MLLT11, MLLT3, MLLT6, MLN, MLNR, MLPH, MLST8, MLX, MLXIP, MLXIPL, MLYCD, MMAA, MMAB,
MMACHC, MMADHC, MMD, MME, MMEL1, MMP1, MMP10, MMP11, MMP12, MMP13, MMP14, MMP15, MMP16, MMP17, MMP19, MMP2, MMP21, MMP23B, MMP24, MMP24OS, MMP25, MMP26, MMP27, MMP28, MMP7,
MMP8, MMRN1, MMRN2, MMS19, MMS22L, MMUT, MN1, MNAT1, MND1, MNDA, MNMIP1, MNS1, MNT, MNX1, MOAP1, MOB1A, MOB1B, MOB2, MOB3A, MOB3B, MOB3C, MOB4, MOBP, MOCOS, MOCS1,
MOCS2, MOCS3, MOG, MOGAT1, MOGAT2, MOGAT3, MOGS, MOK, MON1A, MON1B, MON2, MORC1, MORC2, MORC3, MORC4, MORF4L1, MORF4L2, MORN1, MORN2, MORN3, MORN4, MORN5, MOS, MOSMO, MOSPD1,
MOSPD2, MOSPD3, MOV10, MOV10L1, MOXD1, MPC1, MPC2, MPDU1, MPDZ, MPEG1, MPG, MPHOSPH10, MPHOSPH6, MPHOSPH8, MPHOSPH9, MPI, MPIG6B, MPL, MPLKIP, MPND, MPO, MPP1, MPP2, MPP3, MPP4,
MPP7, MPPE1, MPPED2, MPRIP, MPST, MPV17, MPV17L, MPV17L2, MPZ, MPZL1, MPZL2, MPZL3, MR1, MRAP2, MRAS, MRC2, MRE11, MREG, MRFAP1, MRFAP1L1, MRGBP, MRGPRD, MRGPRE, MRGPRF, MRGPRX1,
MRGPRX2, MRI1, MRLN, MRM1, MRM2, MRM3, MRNIP, MRO, MROH1, MROH2A, MROH2B, MROH5, MROH6, MROH7, MROH8, MROH9, MRPL1, MRPL10, MRPL11, MRPL12, MRPL13, MRPL14, MRPL15, MRPL16, MRPL17,
MRPL18, MRPL19, MRPL2, MRPL20, MRPL21, MRPL22, MRPL24, MRPL27, MRPL28, MRPL3, MRPL30, MRPL32, MRPL33, MRPL34, MRPL35, MRPL36, MRPL37, MRPL38, MRPL39, MRPL4, MRPL40, MRPL41, MRPL42, MRPL43, MRPL44,
MRPL45, MRPL46, MRPL47, MRPL48, MRPL49, MRPL50, MRPL51, MRPL52, MRPL53, MRPL54, MRPL55, MRPL57, MRPL58, MRPL9, MRPS10, MRPS11, MRPS12, MRPS14, MRPS15, MRPS16, MRPS17, MRPS18A, MRPS18B, MRPS18C, MRPS2,
MRPS21, MRPS22, MRPS23, MRPS24, MRPS25, MRPS26, MRPS27, MRPS28, MRPS30, MRPS31, MRPS33, MRPS34, MRPS35, MRPS5, MRPS6, MRPS7, MRPS9, MRRF, MRS2, MRTFA, MRTFB, MRTO4, MS4A10, MS4A12, MS4A14,
MS4A15, MS4A18, MS4A2, MS4A3, MS4A4A, MS4A4E, MS4A5, MS4A6A, MS4A6E, MS4A7, MS4A8, MSANTD1, MSANTD2, MSANTD3, MSANTD4, MSC, MSGN1, MSH2, MSH3, MSH4, MSH5, MSH6, MSI1, MSI2, MSL1,
MSL2, MSL3, MSLN, MSLNL, MSMB, MSMO1, MSMP, MSN, MSR1, MSRA, MSRB1, MSRB2, MSRB3, MSS51, MST1, MST1R, MSTO1, MSX1, MSX2, MT-ATP6, MT-ATP8, MT-CO1, MT-CO2, MT-CO3, MT-CYB,
MT-ND1, MT-ND2, MT-ND3, MT-ND4, MT-ND4L, MT-ND5, MT-ND6, MT1A, MT1B, MT1F, MT1G, MT1H, MT1M, MT1X, MT2A, MTA1, MTA2, MTA3, MTAP, MTARC1, MTARC2, MTBP, MTCH1, MTCH2, MTCL1,
MTCL2, MTCL3, MTCP1, MTDH, MTERF1, MTERF2, MTERF3, MTERF4, MTF1, MTF2, MTFMT, MTFP1, MTFR1, MTFR1L, MTFR2, MTG1, MTG2, MTHFD1, MTHFD1L, MTHFD2, MTHFD2L, MTHFR, MTHFS, MTHFSD, MTIF2,
MTIF3, MTLN, MTM1, MTMR1, MTMR10, MTMR11, MTMR12, MTMR14, MTMR2, MTMR3, MTMR4, MTMR6, MTMR7, MTMR8, MTMR9, MTNAP1, MTNR1A, MTNR1B, MTO1, MTOR, MTPAP, MTPN, MTR, MTRES1, MTREX,
MTRF1, MTRF1L, MTRFR, MTRNR2L1, MTRNR2L11, MTRNR2L12, MTRNR2L3, MTRNR2L5, MTRNR2L7, MTRNR2L8, MTRR, MTSS1, MTSS2, MTTP, MTURN, MTUS1, MTUS2, MTX1, MTX2, MTX3, MUC1, MUC12, MUC13, MUC15, MUC16,
MUC17, MUC19, MUC2, MUC20, MUC21, MUC4, MUC5AC, MUC5B, MUC6, MUCL1, MUCL3, MUL1, MUS81, MUSK, MUTYH, MVB12A, MVB12B, MVD, MVK, MVP, MX1, MX2, MXD1, MXD3, MXD4,
MXI1, MXRA7, MXRA8, MYADM, MYB, MYBBP1A, MYBL1, MYBL2, MYBPC1, MYBPC2, MYBPC3, MYBPHL, MYC, MYCBP, MYCBP2, MYCBPAP, MYCL, MYCN, MYCT1, MYD88, MYDGF, MYEF2, MYEOV, MYF5, MYG1,
MYH10, MYH11, MYH13, MYH14, MYH15, MYH2, MYH7B, MYH9, MYL10, MYL11, MYL12A, MYL12B, MYL2, MYL3, MYL4, MYL5, MYL6, MYL6B, MYL7, MYL9, MYLIP, MYLK, MYLK2, MYLK3, MYLK4,
MYNN, MYO10, MYO15A, MYO15B, MYO16, MYO18A, MYO18B, MYO19, MYO1A, MYO1B, MYO1C, MYO1D, MYO1E, MYO1F, MYO1G, MYO1H, MYO3B, MYO5A, MYO5B, MYO5C, MYO6, MYO7A, MYO7B, MYO9A, MYO9B,
MYOC, MYOCOS, MYOF, MYOG, MYOM1, MYOM2, MYOM3, MYORG, MYOT, MYOZ1, MYOZ2, MYOZ3, MYPN, MYPOP, MYRF, MYRFL, MYRIP, MYSM1, MYT1, MYT1L, MYZAP, MZB1, MZF1, MZT1, MZT2A,
MZT2B, N4BP1, N4BP2, N4BP2L1, N4BP2L2, N4BP3, NAA10, NAA11, NAA15, NAA16, NAA20, NAA25, NAA30, NAA35, NAA38, NAA40, NAA50, NAA60, NAA80, NAAA, NAALAD2, NAALADL1, NAALADL2, NAB1, NAB2,
NABP1, NABP2, NACA, NACA2, NACAD, NACC1, NACC2, NADK, NADK2, NADSYN1, NAE1, NAF1, NAGA, NAGK, NAGLU, NAGPA, NAGS, NAIF1, NAIP, NALCN, NALF1, NALF2, NAMPT, NANOG, NANOGNB,
NANOS1, NANOS2, NANOS3, NANP, NANS, NAP1L1, NAP1L4, NAP1L5, NAPA, NAPB, NAPEPLD, NAPG, NAPRT, NAPSA, NARF, NARS1, NARS2, NASP, NAT1, NAT10, NAT14, NAT2, NAT8, NAT9, NATD1,
NAV1, NAV2, NAV3, NAXD, NAXE, NBAS, NBDY, NBEA, NBEAL1, NBEAL2, NBL1, NBN, NBPF1, NBPF10, NBPF11, NBPF12, NBPF15, NBPF19, NBPF26, NBPF3, NBPF4, NBPF9, NBR1, NCALD, NCAM1,
NCAM2, NCAN, NCAPD2, NCAPD3, NCAPG, NCAPG2, NCAPH, NCAPH2, NCBP1, NCBP2, NCBP2AS2, NCBP2L, NCBP3, NCCRP1, NCDN, NCEH1, NCF2, NCF4, NCK1, NCK2, NCKAP1, NCKAP1L, NCKAP5, NCKAP5L, NCKIPSD,
NCLN, NCMAP, NCOA1, NCOA2, NCOA3, NCOA4, NCOA5, NCOA6, NCOA7, NCOR1, NCOR2, NCR1, NCR2, NCR3, NCR3LG1, NCS1, NCSTN, NDC1, NDC80, NDE1, NDEL1, NDFIP1, NDFIP2, NDN, NDOR1,
NDP, NDRG1, NDRG2, NDRG3, NDRG4, NDST1, NDST2, NDST3, NDST4, NDUFA1, NDUFA10, NDUFA11, NDUFA12, NDUFA13, NDUFA2, NDUFA3, NDUFA5, NDUFA6, NDUFA7, NDUFA8, NDUFA9, NDUFAB1, NDUFAF1, NDUFAF2, NDUFAF3,
NDUFAF4, NDUFAF5, NDUFAF6, NDUFAF7, NDUFAF8, NDUFB1, NDUFB10, NDUFB11, NDUFB2, NDUFB3, NDUFB4, NDUFB5, NDUFB6, NDUFB7, NDUFB8, NDUFB9, NDUFC1, NDUFC2, NDUFC2-KCTD14, NDUFS1, NDUFS2, NDUFS3, NDUFS4, NDUFS5, NDUFS6,
NDUFS7, NDUFS8, NDUFV1, NDUFV2, NDUFV3, NEB, NEBL, NECAB1, NECAB2, NECAB3, NECAP1, NECAP2, NECTIN1, NECTIN2, NECTIN3, NECTIN4, NEDD1, NEDD4, NEDD4L, NEDD8, NEDD8-MDP1, NEDD9, NEFH, NEFL, NEFM,
NEGR1, NEIL1, NEIL2, NEIL3, NEK1, NEK10, NEK11, NEK2, NEK3, NEK4, NEK5, NEK6, NEK7, NEK8, NEK9, NELFA, NELFB, NELFCD, NELFE, NELL1, NELL2, NEMF, NEMP1, NEMP2, NENF,
NEO1, NES, NET1, NETO1, NETO2, NEU1, NEU2, NEU3, NEURL1, NEURL1B, NEURL2, NEURL3, NEURL4, NEUROD1, NEUROD2, NEUROD4, NEUROG1, NEUROG2, NEUROG3, NEXN, NF1, NF2, NFAM1, NFASC, NFAT5,
NFATC1, NFATC2, NFATC2IP, NFATC3, NFATC4, NFE2, NFE2L1, NFE2L2, NFE2L3, NFIA, NFIB, NFIC, NFIL3, NFIX, NFKB1, NFKB2, NFKBIA, NFKBIB, NFKBID, NFKBIE, NFKBIL1, NFKBIZ, NFRKB, NFS1, NFU1,
NFX1, NFXL1, NFYA, NFYB, NFYC, NGDN, NGEF, NGF, NGFR, NGLY1, NGRN, NHEJ1, NHERF1, NHERF2, NHLH1, NHLH2, NHLRC1, NHLRC2, NHLRC3, NHLRC4, NHP2, NHS, NHSL1, NHSL2, NHSL3,
NIBAN1, NIBAN2, NIBAN3, NICN1, NICOL1, NID1, NID2, NIF3L1, NIFK, NIM1K, NIN, NINJ1, NINJ2, NINL, NIP7, NIPA1, NIPA2, NIPAL1, NIPAL2, NIPAL3, NIPBL, NIPSNAP1, NIPSNAP2, NIPSNAP3A, NIPSNAP3B,
NISCH, NIT1, NIT2, NKAIN1, NKAIN2, NKAIN3, NKAIN4, NKAP, NKAPD1, NKAPL, NKD1, NKD2, NKG7, NKIRAS1, NKIRAS2, NKPD1, NKRF, NKTR, NKX2-2, NKX2-3, NKX2-5, NKX3-1, NKX3-2, NKX6-1, NKX6-2,
NKX6-3, NLE1, NLGN1, NLGN2, NLGN3, NLK, NLN, NLRC3, NLRC4, NLRC5, NLRP1, NLRP11, NLRP12, NLRP14, NLRP2, NLRP3, NLRP4, NLRP5, NLRP6, NLRP7, NLRX1, NMB, NMBR, NMD3, NME1,
NME2, NME3, NME4, NME5, NME6, NME7, NME8, NME9, NMI, NMNAT1, NMNAT2, NMNAT3, NMRAL1, NMRK1, NMRK2, NMT1, NMT2, NMU, NMUR1, NNAT, NNMT, NNT, NOA1, NOAZFP, NOB1,
NOBOX, NOC2L, NOC3L, NOC4L, NOCT, NOD1, NOD2, NODAL, NOG, NOL10, NOL11, NOL12, NOL3, NOL4, NOL4L, NOL6, NOL7, NOL8, NOL9, NOLC1, NOM1, NOMO1, NOMO2, NONO, NOP10,
NOP14, NOP16, NOP2, NOP53, NOP56, NOP58, NOP9, NOPCHAP1, NOS1, NOS1AP, NOS2, NOS3, NOSIP, NOSTRIN, NOTCH1, NOTCH2, NOTCH2NLA, NOTCH3, NOTCH4, NOTO, NOTUM, NOVA1, NOX1, NOX3, NOX4,
NOX5, NOXA1, NOXO1, NOXRED1, NPAP1, NPAS1, NPAS2, NPAS3, NPAS4, NPAT, NPB, NPBWR1, NPBWR2, NPC1, NPC1L1, NPC2, NPDC1, NPEPL1, NPEPPS, NPFF, NPFFR1, NPFFR2, NPHP1, NPHP3, NPHP4,
NPHS1, NPHS2, NPIPB2, NPIPB8, NPL, NPLOC4, NPM1, NPM2, NPM3, NPNT, NPPA, NPPB, NPPC, NPR1, NPR2, NPR3, NPRL2, NPRL3, NPSR1, NPTN, NPTX1, NPTX2, NPTXR, NPW, NPY,
NPY1R, NPY2R, NQO1, NQO2, NR0B2, NR1D1, NR1D2, NR1H2, NR1H3, NR1I2, NR1I3, NR2C1, NR2C2, NR2C2AP, NR2E3, NR2F1, NR2F2, NR2F6, NR3C1, NR3C2, NR4A1, NR4A2, NR4A3, NR5A1, NR5A2,
NR6A1, NRAP, NRARP, NRAS, NRBF2, NRBP1, NRBP2, NRCAM, NRDC, NRDE2, NREP, NRF1, NRG1, NRG2, NRG3, NRG4, NRGN, NRIP1, NRIP2, NRIP3, NRK, NRL, NRM, NRN1, NRN1L,
NRP1, NRP2, NRROS, NRSN2, NRTN, NRXN1, NRXN2, NRXN3, NSA2, NSD1, NSD2, NSD3, NSDHL, NSF, NSFL1C, NSG1, NSG2, NSL1, NSMAF, NSMCE1, NSMCE2, NSMCE3, NSMCE4A, NSMF, NSRP1,
NSUN2, NSUN3, NSUN4, NSUN5, NSUN6, NSUN7, NT5C, NT5C1A, NT5C1B, NT5C2, NT5C3A, NT5C3B, NT5DC1, NT5DC2, NT5DC3, NT5DC4, NT5E, NT5M, NTAN1, NTAQ1, NTF3, NTHL1, NTM, NTMT1, NTN1,
NTN4, NTNG1, NTNG2, NTPCR, NTRK1, NTRK2, NTRK3, NTS, NTSR1, NTSR2, NUAK1, NUAK2, NUB1, NUBP1, NUBP2, NUBPL, NUCB1, NUCB2, NUCKS1, NUCLEOLIN, NUDC, NUDCD1, NUDCD2, NUDCD3, NUDT1,
NUDT12, NUDT13, NUDT14, NUDT15, NUDT16, NUDT16L1, NUDT17, NUDT18, NUDT19, NUDT2, NUDT21, NUDT22, NUDT3, NUDT4, NUDT4B, NUDT5, NUDT6, NUDT7, NUDT8, NUDT9, NUF2, NUFIP1, NUFIP2, NUGGC, NUMA1,
NUMB, NUMBL, NUP107, NUP133, NUP153, NUP155, NUP160, NUP188, NUP205, NUP210, NUP210L, NUP214, NUP35, NUP37, NUP42, NUP43, NUP50, NUP54, NUP58, NUP62, NUP62CL, NUP85, NUP88, NUP93, NUP98,
NUPR1, NUS1, NUSAP1, NUTF2, NUTM1, NVL, NWD1, NXF1, NXF3, NXN, NXNL2, NXPE1, NXPE2, NXPE3, NXPE4, NXPH1, NXPH2, NXPH3, NXPH4, NXT1, NXT2, NYAP1, NYAP2, NYNRIN, OAF,
OARD1, OAS1, OAS2, OAS3, OASL, OAT, OAZ1, OAZ2, OAZ3, OBI1, OBSCN, OBSCN-AS1, OBSL1, OCA2, OCC1, OCEL1, OCIAD1, OCIAD2, OCLN, OCM2, OCRL, OCSTAMP, ODAD1, ODAD2, ODAD3,
ODAD4, ODAM, ODAPH, ODC1, ODF1, ODF2, ODF2L, ODR4, OFCC1, OFD1, OGA, OGDH, OGDHL, OGFOD1, OGFOD2, OGFOD3, OGFR, OGFRL1, OGG1, OGN, OGT, OIP5, OIT3, OLA1, OLAH,
OLFM1, OLFM2, OLFM3, OLFML2A, OLFML2B, OLFML3, OLIG1, OLIG2, OLIG3, OLR1, OMA1, OMD, OMG, ONECUT1, ONECUT2, ONECUT3, OOEP, OOSP2, OOSP3, OOSP4A, OPA1, OPA3, OPALIN, OPCML, OPHN1,
OPLAH, OPN1SW, OPN3, OPN5, OPRD1, OPRK1, OPRL1, OPRM1, OPRPN, OPTC, OPTN, OR10C1, OR10G6, OR10G7, OR10J1, OR10J3, OR10Q1, OR10S1, OR10V1, OR10X1, OR11A1, OR11H6, OR11L1, OR12D3, OR13A1,
OR13F1, OR13G1, OR13J1, OR14A16, OR1A1, OR1F1, OR1J1, OR1J4, OR1L8, OR1M1, OR1N2, OR2A14, OR2A2, OR2A5, OR2AE1, OR2AG2, OR2AT4, OR2B11, OR2B2, OR2B3, OR2B6, OR2C1, OR2F1, OR2F2, OR2H1,
OR2H2, OR2I1, OR2J3, OR2K2, OR2L13, OR2S2, OR2T1, OR2T4, OR2V2, OR2W1, OR4B1, OR4D1, OR4D5, OR4D9, OR4F15, OR4K1, OR4K13, OR4K17, OR4K2, OR4K5, OR4N2, OR4P4, OR4X2, OR51A2, OR51A4,
OR51A7, OR51B4, OR51B5, OR51D1, OR51F2, OR51G1, OR51G2, OR51H1, OR51I2, OR51T1, OR52A1, OR52A5, OR52B4, OR52B6, OR52D1, OR52E4, OR52E8, OR52H1, OR52K1, OR52N2, OR52R1, OR52Z1, OR56A3, OR56B4, OR5A2,
OR5B2, OR5B3, OR5C1, OR5H14, OR5M10, OR5M11, OR5M3, OR5T1, OR6B1, OR6C3, OR6C4, OR6C68, OR6C75, OR6F1, OR6J1, OR6K3, OR6P1, OR6Q1, OR6S1, OR6X1, OR7A17, OR7G3, OR8B4, OR8B8, OR8D1,
OR8G1, OR8G2P, OR8G5, OR8H2, OR8J1, OR9A2, OR9Q1, ORAI1, ORAI2, ORAI3, ORC1, ORC2, ORC3, ORC4, ORC5, ORC6, ORMDL1, ORMDL2, ORMDL3, OS9, OSBP, OSBP2, OSBPL10, OSBPL11, OSBPL1A,
OSBPL2, OSBPL3, OSBPL5, OSBPL6, OSBPL7, OSBPL8, OSBPL9, OSCAR, OSCP1, OSER1, OSGEP, OSGEPL1, OSGIN1, OSGIN2, OSM, OSMR, OSR1, OSR2, OST4, OSTC, OSTF1, OSTM1, OSTN, OTC, OTOF,
OTOG, OTOGL, OTOL1, OTOP2, OTOP3, OTOR, OTOS, OTP, OTUB1, OTUB2, OTUD1, OTUD3, OTUD4, OTUD5, OTUD6A, OTUD6B, OTUD7A, OTUD7B, OTULIN, OTULINL, OTX1, OVCA2, OVCH1, OVGP1, OVOL1,
OVOL2, OXA1L, OXCT1, OXCT2, OXER1, OXGR1, OXLD1, OXNAD1, OXR1, OXSM, OXSR1, OXT, OXTR, P2RX1, P2RX3, P2RX4, P2RX5, P2RX6, P2RX7, P2RY1, P2RY10, P2RY11, P2RY12, P2RY13, P2RY14,
P2RY2, P2RY6, P2RY8, P3H1, P3H2, P3H3, P3H4, P4HA1, P4HA2, P4HA3, P4HB, P4HTM, PA2G4, PAAF1, PAAT, PABIR1, PABIR2, PABIR3, PABPC1, PABPC1L, PABPC3, PABPC4, PABPC4L, PABPN1, PACC1,
PACRG, PACRGL, PACS1, PACS2, PACSIN1, PACSIN2, PACSIN3, PADI1, PADI2, PADI4, PADI6, PAF1, PAFAH1B1, PAFAH1B2, PAFAH1B3, PAFAH2, PAG1, PAGE2, PAGE4, PAGR1, PAH, PAICS, PAIP1, PAIP2, PAIP2B,
PAK1, PAK1IP1, PAK2, PAK3, PAK4, PAK5, PAK6, PAK6-AS1, PALB2, PALD1, PALLD, PALM, PALM2AKAP2, PALM3, PALMD, PALS1, PALS2, PAM, PAM16, PAMR1, PAN2, PAN3, PANK1, PANK2, PANK3,
PANK4, PANO1, PANX1, PANX2, PANX3, PAOX, PAPLN, PAPOLA, PAPOLB, PAPOLG, PAPPA, PAPSS1, PAPSS2, PAQR3, PAQR4, PAQR5, PAQR7, PAQR8, PAQR9, PARD3, PARD3B, PARD6A, PARD6B, PARD6G, PARG,
PARK7, PARL, PARM1, PARN, PARP1, PARP10, PARP11, PARP12, PARP14, PARP15, PARP16, PARP2, PARP3, PARP4, PARP6, PARP8, PARP9, PARPBP, PARS2, PARVA, PARVB, PARVG, PASD1, PASK, PATE1,
PATE2, PATJ, PATL1, PATL2, PATZ1, PAWR, PAX1, PAX2, PAX5, PAX6, PAX7, PAX8, PAXBP1, PAXIP1, PAXX, PBDC1, PBK, PBLD, PBOV1, PBRM1, PBX1, PBX2, PBX3, PBX4, PBXIP1,
PC, PCARE, PCBD1, PCBD2, PCBP1, PCBP2, PCBP3, PCBP4, PCCA, PCCB, PCDH1, PCDH10, PCDH12, PCDH15, PCDH17, PCDH18, PCDH19, PCDH20, PCDH7, PCDH8, PCDH9, PCDHAC1, PCDHAC2, PCDHB10, PCDHB11,
PCDHB14, PCDHB15, PCDHB2, PCDHB4, PCDHB5, PCDHB6, PCDHB7, PCDHB8, PCDHB9, PCDHGA1, PCDHGA10, PCDHGA11, PCDHGA12, PCDHGA2, PCDHGA3, PCDHGA5, PCDHGA6, PCDHGA7, PCDHGA8, PCDHGA9, PCDHGB1, PCDHGB6, PCDHGB7, PCDHGC3, PCDHGC4,
PCDHGC5, PCED1A, PCED1B, PCF11, PCGF1, PCGF2, PCGF3, PCGF5, PCGF6, PCID2, PCIF1, PCK1, PCK2, PCLAF, PCLO, PCM1, PCMT1, PCMTD1, PCMTD2, PCNA, PCNP, PCNT, PCNX1, PCNX2, PCNX3,
PCNX4, PCOLCE, PCOLCE2, PCOTH, PCP4, PCP4L1, PCSK1, PCSK2, PCSK4, PCSK5, PCSK6, PCSK7, PCSK9, PCTP, PCYOX1, PCYOX1L, PCYT1A, PCYT1B, PCYT2, PDAP1, PDC, PDCD10, PDCD11, PDCD1LG2, PDCD2,
PDCD2L, PDCD4, PDCD5, PDCD6, PDCD6IP, PDCD7, PDCL, PDCL2, PDCL3, PDE10A, PDE11A, PDE12, PDE1A, PDE1B, PDE1C, PDE2A, PDE3A, PDE3B, PDE4A, PDE4B, PDE4C, PDE4D, PDE4DIP, PDE5A, PDE6A,
PDE6B, PDE6C, PDE6D, PDE6G, PDE6H, PDE7A, PDE7B, PDE8A, PDE8B, PDE9A, PDF, PDGFA, PDGFB, PDGFC, PDGFD, PDGFRA, PDGFRB, PDGFRL, PDHA1, PDHA2, PDHB, PDHX, PDIA3, PDIA4, PDIA5,
PDIA6, PDIK1L, PDILT, PDK1, PDK2, PDK3, PDK4, PDLIM1, PDLIM2, PDLIM3, PDLIM4, PDLIM5, PDLIM7, PDP1, PDP2, PDPK1, PDPN, PDPR, PDRG1, PDS5A, PDS5B, PDSS1, PDSS2, PDX1, PDXDC1

Transcription factor: GATA2 (GATA binding protein 2)
